PFOCR Pathway Figure Associations 2024
Organism: Homo sapiens
Source: Harmonizome
Sets of genes/proteins extracted from pathway figures in research publications using optical character recognition, updated for 2024

PMC125566__F7: APC, CTNNB1, HBP1
  Negative regulation of the Wnt–Beta-catenin pathway by the transcriptional repressor HBP1 (Pathway Figure Optical Character Recognition, )
PMC10938783__F7: CCL5, CXCL10, IFNG, MTOR
  Multifaceted mechanism of KTC1101 in anti-tumor therapy and immunomodulation (Pathway Figure Optical Character Recognition, )
PMC2678599__F7: AURKA, PLK1, RHOA
  Filia's role in ensuring euploidy of early cleavage embryos (Pathway Figure Optical Character Recognition, )
PMC2377014__F10: BDNF, C2, GC, SRC
  BDNF enhancement of glutamate-induced phase shifting in the SCN, and potential locations in the signaling pathway where ethanol could inhibit this process (Pathway Figure Optical Character Recognition, )
PMC1456973__F6: CIT, CS, MAL
  Aspartate and aspartate transport in the pathway of prostate citrate production (Pathway Figure Optical Character Recognition, )
PMC10242177__F1: MSTN, SMAD2, SMAD3, SMAD4
  Myostatin: a potential therapeutic target for metabolic syndrome (Pathway Figure Optical Character Recognition, )
PMC2194036__F8: COCH
  Biosynthetic scheme proposed for resolvins: aspirin-triggered omega-3-derived products (Pathway Figure Optical Character Recognition, )
PMC2675653__F1: ERCC1, ERCC6, XPA
  CART analysis of NER pathway and esophageal cancer risk (Pathway Figure Optical Character Recognition, )
PMC1415320__F6: CDH1, CTNNB1, GSK3B, SMAD2, SMAD3, SMAD4
  The proposed TGFB1 signaling mechanism that promotes EMT (Pathway Figure Optical Character Recognition, )
PMC1502426__F1: LRAT, RPE, RPE65
  Chromophore regeneration in vertebrate and invertebrate photoreceptors (Pathway Figure Optical Character Recognition, )
PMC2586079__F1: C1R, C1S, C2, C3, C5
  COMPLEMENT ACTIVATION FRAGMENT Bb IN EARLY PREGNANCY AND SPONTANEOUS PRETERM BIRTH (Pathway Figure Optical Character Recognition, )
PMC11201201__F2: MTOR, PIGF, VEGFA, VEGFB, VEGFC
  VEGFR activation by the VEGF family of growth factors and resulting downstream signaling pathways to angiogenesis and lymphangiogenesis (Pathway Figure Optical Character Recognition, )
PMC2944409__F6: BCR, CD38, MCU, PLN, PPID
  Calcium Signaling Pathway (KEGG, Kanehisa Laboratory in Kyoto University, Japan) with vinclozolin altered genes indicated (Pathway Figure Optical Character Recognition, )
PMC11353125__F1: EGFR, PDK1, PDK2, PTEN, RICTOR, ULK1
  Receptor tyrosine kinases (RTKs), epidermal growth factor receptor (EGFR), and its variant EGFRvIII activate the PI3K/AKT signaling pathway, subsequently influencing mTOR activity (Pathway Figure Optical Character Recognition, )
PMC10139088__F6: SNAI1, SNAI2, ZEB1
  Metabolic regulation on tumour metastasis (Pathway Figure Optical Character Recognition, )
PMC2168724__F1: ADO, APP, NDP
  Coenzyme B12 biosynthesis in serovar Typhimurium (Pathway Figure Optical Character Recognition, )
PMC10532419__F4: LOXL2, PDGFRB, VEGFC
  LOXL2 in Cancer: A Two-Decade Perspective (Pathway Figure Optical Character Recognition, )
PMC1601945__F1: RNF11, SMAD4, SMAD7, SMURF2
  Model of RNF11 interactions in the TGFB receptor signaling pathway (Pathway Figure Optical Character Recognition, )
PMC11042021__F7: APC, CD28, CD4, GZMB, TNF
  KEGG pathway diagram for graft-vs.-host disease depicting the complex interplay of cellular and molecular interactions involved in the pathogenesis of graft-vs.-host disease (GVHD) (Pathway Figure Optical Character Recognition, )
PMC10028837__F1: FOS, HAL, LTA, PURA, PURB, TH
  The oxidative phase of the pentose phosphate pathway including 6-phosphogluconolactonase (Pgl), that converts 6-P-gluconololactone to gluconate-6-P (Pathway Figure Optical Character Recognition, )
PMC10743660__F1: CDH1, CDH2, CTNNB1
  Key molecular events of EMT (Pathway Figure Optical Character Recognition, )
PMC3170851__F2: COIL, KEAP1, NBR1
  The Multifaceted Roles of Autophagy In Tumors--Implications For Breast Cancer (Pathway Figure Optical Character Recognition, )
PMC10298860__F11: CHIA, POR, PPCS
  Albino phenotype of ‘HJY’ might be modulated by a plastid retrograde signaling pathway (Pathway Figure Optical Character Recognition, )
PMC3246295__F2: GRB2, PDK1, RAF1, SOS1, TPO
  Gab2 interactions with binding partners (Pathway Figure Optical Character Recognition, )
PMC11039848__F2: BAAT, CYP27A1, CYP7A1, CYP7B1, CYP8B1
  How traditional Chinese medicine can prevent recurrence of common bile duct stones after endoscopic retrograde cholangiopancreatography? (Pathway Figure Optical Character Recognition, )
PMC10310766__F3: ACY1, ALOX12, SLC7A11
  Noncanonical pathway of p53 that regulates ferroptosis (Pathway Figure Optical Character Recognition, )
PMC10671474__F2: AURKA, EGFR, MTOR, NF1, PTEN
  Common mechanisms of secondary endocrine resistance in advanced ER+ breast cancer (Pathway Figure Optical Character Recognition, )
PMC10647767__F1: ATM, BRCA1, BRCA2, CHEK2, FANCD2, RAD51
  Developments in Genetics: Better Management of Ovarian Cancer Patients (Pathway Figure Optical Character Recognition, )
PMC1447421__F10: ATM, ATR, PCNA, POLK, RAD18
  Hypothetical model describing the roles of Rad18 and PolK in the BPDE-induced S-phase checkpoint (Pathway Figure Optical Character Recognition, )
PMC10373932__F5: AGT, AMT
  Insights into the physiological and genomic characterization of three bacterial isolates from a highly alkaline, terrestrial serpentinizing system (Pathway Figure Optical Character Recognition, )
